microRNA set: negative regulation of histone H4 acetylation (GO:0090241)
Species: Mus musculus
Database: miEAA, GO Annotations indirect mature

microRNAs (1):
mmu-miR-181a-5p
